Organism: Candida albicans SC5314
Source: Gene Ontology annotations
Aspect: biological process
Evidence codes: IBA biological aspect of ancestor

Genes annotated directly (2):
- CAALFM_C105610WA (glutamyl-tRNA(Gln) amidotransferase subunit): involved in, IBA
- CAALFM_C504710WA (glutamyl-tRNA(Gln) amidotransferase subunit): involved in, IBA

GO term: glutaminyl-tRNAGln biosynthesis via transamidation
A tRNA aminoacylation process in which glutaminyl-tRNAGln is formed by a tRNA-dependent two-step pathway. In the first step a non-discriminating glutamyl-tRNAGlx synthetase generates the misacylated L-glutamyl-tRNAGln species, and in the second step it is amidated to the correctly charged L-glutaminyl-tRNAGln by a glutamyl-tRNAGln amidotransferase.
Identifier: GO:0070681
Parent terms: is a tRNA aminoacylation
